Organism: Gallus gallus
Source: Gene Ontology annotations
Aspect: molecular function
Evidence codes: IEA electronic annotation

Genes annotated directly (2):
- FAHD2A (fumarylacetoacetate hydrolase domain containing 2A): enables, IEA
- FAHD1 (fumarylacetoacetate hydrolase domain containing 1): enables, IEA

GO term: oxaloacetate tautomerase activity
Catalysis of the reaction: oxaloacetate = enol-oxaloacetate.
Identifier: GO:0050163
Parent terms: is a intramolecular oxidoreductase activity, interconverting keto- and enol-groups
